GO term: RNA polymerase II, core complex
Species: Gallus gallus
Database: Gene Ontology annotations
Description: RNA polymerase II, one of three nuclear DNA-directed RNA polymerases found in all eukaryotes, is a multisubunit complex; typically it produces mRNAs, snoRNAs, and some of the snRNAs. Two large subunits comprise the most conserved portion including the catalytic site and share similarity with other eukaryotic and bacterial multisubunit RNA polymerases. The largest subunit of RNA polymerase II contains an essential carboxyl-terminal domain (CTD) composed of a variable number of heptapeptide repeats (YSPTSPS). The remainder of the complex is composed of smaller subunits (generally ten or more), some of which are also found in RNA polymerases I and III. Although the core is competent to mediate ribonucleic acid synthesis, it requires additional factors to select the appropriate template.
Identifier: GO:0005665
Synonyms: DNA-directed RNA polymerase II, core complex
Parent terms: is a nuclear DNA-directed RNA polymerase complex; part of RNA polymerase II, holoenzyme
Aspect: cellular component
Evidence codes: IBA biological aspect of ancestor; IEA electronic annotation

Genes annotated directly (5):
- TUFT1 (tuftelin 1): part of, IBA
- POLR2F (RNA polymerase II subunit F): part of, IEA; IBA
- POLR2H (RNA polymerase II subunit H): part of, IEA
- POLR2J (polymerase (RNA) II (DNA directed) polypeptide J, 13.3kDa): part of, IEA
- POLR2I (RNA polymerase II subunit I): part of, IBA

Genes annotated directly: part of, IBA; IEA (5):
- A0A8V0ZKV7
- POLR2C (RNA polymerase II subunit C)
- POLR2D (RNA polymerase II subunit D)
- POLR2E (RNA polymerase II subunit E)
- POLR2L (RNA polymerase II subunit L)
